TCAIM (Homo sapiens): relations recorded in curated interaction databases

TCAIM interacts with AARS2 (BioGRID) [PMID 34079125]; KGD4 (BioGRID) [PMID 33961781]; OGDH (BioGRID) [PMID 33961781]; OGDHL (BioGRID) [PMID 33961781].